# resistance to chemicals: decreased (sodium arsenite)

Organism: Candida albicans SC5314
Source: Candida Genome Database phenotype annotations

Genes whose perturbation gives this phenotype (1):
- SSK1 (mitogen-activated protein kinase kinase kinase): null, homozygous diploid, classical genetics PMID:39715274

Parent terms: is a resistance to chemicals: decreased
